# autosomal recessive cutis laxa type III

Organism: Danio rerio
Source: Alliance of Genome Resources disease annotations
Evidence codes: IEA electronic annotation

A cutis laxa characterized by a progeria-like appearance, ophthalmologic abnormalities, large and late-closing fontanel, joint hyperlaxity, athetoid movements, hyperreflexia, growth retardation, intellectual deficit, developmental delay, corneal clouding, and cataract.

Associated genes (1):
- aldh18a1 (aldehyde dehydrogenase 18 family, member A1): implicated via orthology, IEA based on ALDH18A1 (Hsa)

Further genes annotated to more specific terms (2):
- pycr1a (pyrroline-5-carboxylate reductase 1a)
- pycr1b (pyrroline-5-carboxylate reductase 1b)

Identifier: DOID:0070143
Synonyms: corneal clouding, cutis laxa, mental retardation; cutis laxa, corneal clouding, and mental retardation; cutis laxa-corneal clouding-intellectual disability syndrome; De Barsy Moens Diercks syndrome; De Barsy syndrome; progeroid syndrome of De Barsy
Parent terms: is a intellectual disability; is a syndrome; is a Autosomal Recessive Cutis Laxa; is a Corneal Opacity
Child terms with annotated genes: autosomal recessive cutis laxa type IIIA (1); autosomal recessive cutis laxa type IIIB (2)
